Organism: Mus musculus
Source: Gene Ontology annotations
Aspect: biological process
Evidence codes: IGI genetic interaction; IMP mutant phenotype

Genes annotated directly (8):
- Tbr1 (T-box brain transcription factor 1): acts upstream of or within, IMP PMID:24441682
- Nf1 (neurofibromin 1): acts upstream of or within, IGI with Pak1 PMID:25242307
- Mme (membrane metallo endopeptidase): acts upstream of or within, IGI with Abcc1 PMID:25991605
- Atp1a2 (ATPase, Na+/K+ transporting, alpha 2 polypeptide): acts upstream of or within, IMP (causally upstream of behavioral fear response) PMID:12805306
- Abcc1 (ATP-binding cassette, sub-family C member 1): acts upstream of or within, IGI with Mme PMID:25991605
- Uba6 (ubiquitin-like modifier activating enzyme 6): acts upstream of or within, IMP PMID:23499007
- Pak1 (p21 (RAC1) activated kinase 1): acts upstream of or within, IGI with Nf1 PMID:25242307
- Nr2e1 (nuclear receptor subfamily 2, group E, member 1): acts upstream of or within, IMP (results in development of amygdala) PMID:12527005

GO term: amygdala development
The progression of the amygdala over time from its initial formation until its mature state. The amygdala is an almond-shaped set of neurons in the medial temporal lobe of the brain that play a key role in processing emotions such as fear and pleasure.
Identifier: GO:0021764
Parent terms: is a animal gross anatomical part developmental process; part of limbic system development
